Organism: Homo sapiens
Source: Enrichr library PFOCR Pathways 2023
Set type: genes read from a pathway figure of a published paper
Resource: https://pfocr.wikipathways.org/

Genes (9):
- AHNAK (AHNAK nucleoprotein)
- APP (amyloid beta precursor protein)
- CDK5 (cyclin dependent kinase 5)
- CEND1 (cell cycle exit and neuronal differentiation 1)
- CLU (clusterin)
- GNB1 (G protein subunit beta 1)
- GSK3B (glycogen synthase kinase 3 beta)
- TNR (tenascin R)
- UBC (ubiquitin C)

Set: PMC3789264 F8
Study: PMC3789264
